Organism: Mus musculus
Source: NCI-Nature Pathway Interaction Database, Enrichment Map gene sets
Note: members projected from human orthologs

Genes (26):
Acvr1, Acvr2a, Acvr2b, Acvrl1, Arrb2, Bmpr2, Cav1, Csnk2b, Eng, Fkbp1a, Gdf2, Id1, Inhba, Mapk1, Mapk3, Ppp1ca, Smad1, Smad4, Smad5, Smad7, Smad9, Tgfb1, Tgfb3, Tgfbr1, Tgfbr2,
Tlx2

Pathway: ALK1 signaling events
